Organism: Homo sapiens
Source: miEAA, GO Annotations indirect mature

microRNAs (31):
hsa-let-7b-5p, hsa-miR-124-3p, hsa-miR-1281, hsa-miR-155-5p, hsa-miR-16-5p, hsa-miR-193b-5p, hsa-miR-2116-3p, hsa-miR-30a-5p, hsa-miR-3170, hsa-miR-3176, hsa-miR-3661, hsa-miR-3922-3p, hsa-miR-4691-5p, hsa-miR-4733-3p, hsa-miR-4757-5p, hsa-miR-4778-3p, hsa-miR-492, hsa-miR-5193, hsa-miR-631, hsa-miR-660-3p, hsa-miR-6744-3p, hsa-miR-6749-3p, hsa-miR-6791-3p, hsa-miR-6792-3p, hsa-miR-6829-3p,
hsa-miR-6855-5p, hsa-miR-6875-3p, hsa-miR-6878-3p, hsa-miR-6881-3p, hsa-miR-6890-5p, hsa-miR-877-3p

microRNA set: L-glutamine, sodium:proton antiporter activity (GO:0140830)
